GO term: response to acetylcholine
Species: Homo sapiens
Database: Gene Ontology annotations
Description: Any process that results in a change in state or activity of a cell or an organism (in terms of movement, secretion, enzyme production, gene expression, etc.) as a result of an acetylcholine stimulus.
Identifier: GO:1905144
Parent terms: is a response to nitrogen compound; is a response to oxygen-containing compound
Child terms with annotated genes: cellular response to acetylcholine (47)
Aspect: biological process
Evidence codes: IDA direct assay; IEA electronic annotation; ISS sequence or structural similarity; NAS non-traceable author statement

Genes annotated directly (5):
- CHRNA7 (cholinergic receptor nicotinic alpha 7 subunit): involved in, IDA PMID:17898229; ISS (occurs in hippocampal neuron; occurs in plasma membrane raft; occurs in extrinsic component of plasma membrane)
- CHRNB4 (cholinergic receptor nicotinic beta 4 subunit): involved in, NAS PMID:40175361; IEA
- CHRNA3 (cholinergic receptor nicotinic alpha 3 subunit): involved in, ISS (occurs in hippocampal neuron; occurs in plasma membrane raft; occurs in extrinsic component of plasma membrane)
- CHRNA6 (cholinergic receptor nicotinic alpha 6 subunit): involved in, NAS PMID:40175361
- CHRNB2 (cholinergic receptor nicotinic beta 2 subunit): involved in, ISS (occurs in hippocampal neuron; occurs in plasma membrane raft; occurs in extrinsic component of plasma membrane)

Genes annotated directly: involved in, IEA (4):
CHRNA2, EDNRA, FBN1, TSPO

Complexes and other annotated entities (1):
- Neuronal nicotinic acetylcholine receptor complex, alpha6-beta4: involved in, NAS PMID:40175361

Further genes annotated to more specific terms (41):
- AGRN (agrin)
- ATP2B4 (ATPase plasma membrane Ca2+ transporting 4)
- CDK5R1 (cyclin dependent kinase 5 regulatory subunit 1)
- CHRM1 (cholinergic receptor muscarinic 1)
- CHRM2 (cholinergic receptor muscarinic 2)
- CHRM3 (cholinergic receptor muscarinic 3)
- CHRM4 (cholinergic receptor muscarinic 4)
- CHRM5 (cholinergic receptor muscarinic 5)
- CHRNA1 (cholinergic receptor nicotinic alpha 1 subunit)
- CHRNA10 (cholinergic receptor nicotinic alpha 10 subunit)
- CHRNA4 (cholinergic receptor nicotinic alpha 4 subunit)
- CHRNA5 (cholinergic receptor nicotinic alpha 5 subunit)
- CHRNA9 (cholinergic receptor nicotinic alpha 9 subunit)
- CHRNB1 (cholinergic receptor nicotinic beta 1 subunit)
- CHRNB3 (cholinergic receptor nicotinic beta 3 subunit)
- CHRND (cholinergic receptor nicotinic delta subunit)
- CHRNE (cholinergic receptor nicotinic epsilon subunit)
- CHRNG (cholinergic receptor nicotinic gamma subunit)
- GNA11 (G protein subunit alpha 11)
- GNA15 (G protein subunit alpha 15)
- GNAQ (G protein subunit alpha q)
- GNB1 (G protein subunit beta 1)
- GRK2 (G protein-coupled receptor kinase 2)
- HRH3 (histamine receptor H3)
- HRH4 (histamine receptor H4)
- ITPR1 (inositol 1,4,5-trisphosphate receptor type 1)
- LY6E (lymphocyte antigen 6 family member E)
- LY6G6D (lymphocyte antigen 6 family member G6D)
- LY6G6E (lymphocyte antigen 6 family member G6E (pseudogene))
- LY6H (lymphocyte antigen 6 family member H)
- LY6S (lymphocyte antigen 6 family member S)
- LYNX1 (Ly6/neurotoxin 1)
- LYPD1 (LY6/PLAUR domain containing 1)
- OPRM1 (opioid receptor mu 1)
- PLCB1 (phospholipase C beta 1)
- PRKCB (protein kinase C beta)
- PSCA (prostate stem cell antigen)
- RGS10 (regulator of G protein signaling 10)
- RGS8 (regulator of G protein signaling 8)
- ROCK2 (Rho associated coiled-coil containing protein kinase 2)
- SLURP2 (secreted LY6/PLAUR domain containing 2)
